# Koolen-de Vries syndrome

Organism: Homo sapiens
Source: GenCC gene-disease validity submissions

Genes (1):
- KANSL1 (KAT8 regulatory NSL complex subunit 1): definitive (autosomal dominant, Ambry Genetics); definitive (autosomal dominant, ClinGen) PMID:22544367 PMID:26306646; strong (autosomal dominant, Labcorp Genetics (formerly Invitae)) PMID:22544363 PMID:22544367; definitive (autosomal dominant, G2P) PMID:22544363 PMID:22544367; 1 more

Identifier: MONDO:0012496
